Therapeutic Target Database, clinical trial target

Drugs by highest clinical status
Phase 1: DS-6157

Function: Orphan receptor with constitutive G(i) signaling activity that activate cyclic AMP.
Class: G-protein coupled receptor 1 family
Gene: GPR20
Target: G-protein coupled receptor 20 (GPR20)
